Organism: Mus musculus
Source: Gene Ontology annotations
Aspect: biological process
Evidence codes: IEA electronic annotation; ISO sequence orthology; ISS sequence or structural similarity

Genes annotated directly (4):
- Dpm2 (dolichyl-phosphate mannosyltransferase subunit 2, regulatory): involved in, IEA; ISO
- Dpm1 (dolichyl-phosphate mannosyltransferase subunit 1, catalytic): involved in, ISS; IEA; ISO
- Dpm3 (dolichyl-phosphate mannosyltransferase polypeptide 3): involved in, IEA; ISO
- Dolk (dolichol kinase): involved in, ISO

GO term: dolichol phosphate mannose biosynthetic process
The chemical reactions and pathways resulting in the formation of dolichol phosphate mannose.
Identifier: GO:0180047
Synonyms: Dol-P-Man biosynthesis; dolichol phosphate mannose biosynthesis; dolichol-P-mannose biosynthesis
Parent terms: is a phospholipid biosynthetic process; is a glycolipid biosynthetic process; is a terpenoid biosynthetic process
